Organism: Homo sapiens
Source: miEAA, miRWalk GO mature

microRNAs (17):
hsa-miR-148b-3p, hsa-miR-27b-3p, hsa-miR-1-3p, hsa-miR-21-5p, hsa-miR-138-5p, hsa-miR-215-5p, hsa-miR-141-3p, hsa-miR-22-3p, hsa-miR-20b-5p, hsa-miR-130a-3p, hsa-miR-124-3p, hsa-miR-19b-3p, hsa-miR-519d-3p, hsa-miR-10b-5p, hsa-miR-130b-3p, hsa-miR-192-5p, hsa-miR-335-5p

microRNA set: GO0010891 negative regulation of sequestering of triglyceride
